Set: DEG from Primary neuronal cultures (rat E18 cortical neurons) knocked down for Prr7
Species: Homo sapiens
Database: Enrichr library Enrichr Users Contributed Lists 2020
Set type: gene lists contributed by users
Resource: https://maayanlab.cloud/Enrichr

Genes (235):
ACTR2, ADAMTSL2, AFF3, AIG1, ALDH1A1, ALDH3B1, APOO, ARHGEF25, ARK2C, ARX, BCAS1, BCL10, BECN1, BGN, BTBD1, BZW2, CALN1, CAND2, CCDC90B, CCKBR, CCNA2, CCNE1, CCNE2, CD276, CDC45,
CDK1, CDK2AP2, CDT1, CHEK1, CNTN1, COL6A1, CORO2B, CRYAB, DEGS1, DIABLO, DLX5, DNALI1, DPP4, DPY19L3, DPY30, DUSP12, DYRK2, E2F1, EGLN3, ELK4, ELMOD2, ELOVL6, EPB41L3, ESPL1, FABP3,
FADS3, FAM131B, FAP, FASTK, FBLN2, FGA, FGF18, FHDC1, FIG4, FILIP1, FMNL1, FMOD, FOXK2, G3BP2, GAD1, GALNTL6, GCH1, GJB2, GLUL, GMNN, GNAI1, GNG7, GPD2, GPR158, GRIN2A,
GRM5, GSK3A, GSTA1, GSTA2, GSTA3, GSTA5, HIP1, HOMER1, HSD11B1, HSPA12A, HSPB1, IL3RA, IMPA2, JAK2, KCNA1, KCNB2, KCNK1, KCNS3, KDELR3, LATS2, LINGO1, LMO4, LRRC17, LRRC8B, LRRN1,
LRTM2, LYSMD1, LZIC, MAP3K10, MCM3, MCM6, MED6, MICAL2, MLEC, MMD, MMP2, MPDU1, MRFAP1, MRFAP1L1, MRPL51, MRTO4, MUSTN1, NCK1, NEDD4L, NF2, NFKBIE, NIPA1, NPTX1, NRCAM, NRM,
NSUN6, NUPR1, NXPH1, OGFOD2, OMA1, P4HA1, PAQR4, PARVA, PBK, PBX3, PCP4L1, PEX5L, PFN2, PGP, PLEKHA3, PNRC1, POLE, POMGNT1, PPARGC1A, PRIMA1, PRKCA, PRPS1, PRRG4, PTGES2, PURG,
PYGL, RAB4A, RAB4B, RASGEF1C, RASGRF2, RASSF5, RBM18, RDH10, RGS20, RNASEH2A, RRAGA, RRM2, RWDD2B, S100B, SAMD14, SDC1, SENP3, SGCB, SH3D19, SHANK3, SLC13A3, SLC16A3, SLC1A1, SLC30A1, SLC32A1,
SLC35A4, SLC35F1, SLC45A1, SLIT3, SNCA, SNRNP35, SOD3, SPC25, SRM, ST6GALNAC3, STARD3NL, STARD4, STAT3, STK4, SULF2, SULT1A1, SULT1A2, SULT1A3, SULT1A4, SYNPR, SYT12, SYT17, TANK, TCERG1L, TCF19,
TGFA, THRB, TIMELESS, TMEM200A, TMEM218, TNKS2, TONSL, TOP2A, TP53I11, TP53INP1, TPST2, TRAF7, TRIM44, TRIM8, TRIM9, TSPAN1, TYMS, UBE2Q1, UCHL3, UNG, UXS1, VEGFA, VPS45, VWC2, WEE1,
WIPF3, YPEL3, YWHAB, ZBTB8A, ZCWPW1, ZEB1, ZFP91, ZFYVE9, ZHX2, ZMAT3
